Structure: Epl
Species: Caenorhabditis elegans
Database: Alliance of Genome Resources curated wild-type expression
Description: embryonic cell
Identifier: WBbt:0006000
Parent terms: is a E lineage cell; is a embryonic cell

Genes expressed here (12):
- hlh-2 (Helix-loop-helix protein hlh-2): (Nematoda Life Stage, immunohistochemistry) PMID:9187144
- smp-1 (Sema domain-containing protein;Semaphorin-1A): (Nematoda Life Stage, in situ reporter) PMID:11959817
- unc-32 (V-type proton ATPase 116 kDa subunit a 1): (Nematoda Life Stage, in situ reporter) PMID:7581455
- pha-4 (Defective pharyngeal development protein 4): (Nematoda Life Stage, immunohistochemistry) PMID:9649499
- tbx-9 (T-box transcription factor tbx-9): (Nematoda Life Stage, in situ reporter) PMID:15102704
- ceh-13 (Homeobox protein ceh-13): (Nematoda Life Stage, immunohistochemistry) PMID:10068646; (Nematoda Life Stage, immunohistochemistry) PMID:9334268
- med-1 (GATA-type domain-containing protein): (Nematoda Life Stage, in situ reporter) PMID:11463373
- elt-2 (Transcription factor elt-2): (Nematoda Life Stage, immunohistochemistry) PMID:9659934; (Nematoda Life Stage, RNA in situ) PMID:9659934; 1 more
- F22B7.9 (uncharacterized protein): (Nematoda Life Stage, in situ reporter) PMID:7581455
- F53H8.3 (Major facilitator superfamily (MFS) profile domain-containing protein): (Nematoda Life Stage, in situ reporter) PMID:11997343
- tbx-8 (T-box transcription factor tbx-8): (Nematoda Life Stage, in situ reporter) PMID:15102704
- rsks-1 (Ribosomal protein S6 kinase beta): (Nematoda Life Stage, in situ reporter) PMID:11997343
